Organism: Homo sapiens
Source: Harmonizome dataset COSMIC Cell Line Gene CNV Profiles
Set type: cell line
Association: gene-cell line associations by copy number variation of gene across cell lines
Measurement: copy number variation by microarray

High copy number (159):
CYP2G1P, TTC32, LINC00954, ACTMAP, EGLN2, ITPKC, RAB4B-EGLN2, MATN3, LAPTM4A, CYP2A7, MIA-RAB4B, NUMBL, SNRPA, MIA, WDR35, RAB4B, COQ8B, ZNF571, LTBP4, LINC00665, ZNF527, ZNF570, LOC644189, ZNF793, SHKBP1,
ZNF569, ZNF566, ZNF260, LOC728752, ZFP82, ZNF540, ZFP14, ZNF571-AS1, PSMD8, SPINT2, KCNK6, ZFP30, GGN, CATSPERG, SPRED3, PPP1R14A, TSLIG3C, C19orf33, YIF1B, DPF1, RASGRP4, ACTN4, RYR1, PAK4, EIF3K,
IFNL4, NCCRP1, MAP4K1, LGALS7, CAPN12, IFNL2, SYCN, CEP89, ACP7, SPTBN4, IFNL3, PDCD5, ECH1, MRPS12, NFKBIB, RGS9BP, LOC400684, FBXO17, ZNF781, HNRNPL, FBXO27, TDRD12, RINL, SIRT2, DPY19L3,
SLC7A9, ANKRD27, SARS2, ZNF507, BLVRB, NUDT19, HIPK4, PRX, SERTAD3, SERTAD1, PLD3, C19orf47, MIR641, MAP3K10, IFNL1, TTC9B, AKT2, LRFN1, CCNP, GMFG, ZNF780A, LINC03103, ZNF780B, DYRK1B, SAMD4B,
LEUTX, EID2, MED29, RPS16, FBL, SELENOV, PAF1, PLEKHG2, LGALS13, SUPT5H, ZFP36, TSHZ3, EID2B, TIMM50, ZNF546, MIR4530, PSMC4, FCGBP, DLL3, LOC100129935, ZNF536, LGALS14, LGALS16, LGALS17A, CLC,
NBAS, DDX1, CCNE1, URI1, MYCN, MYCNOS, KCNS3, CYP2A6, ZNF585A, ZNF585B, ZNF829, ZNF345, ZNF383, ZNF790, ZNF790-AS1, ZNF850, LOC284412, ZNF568, ZNF420, ZNF529, ZNF461, ZNF875, ZNF567, ZNF382, LGALS7B,
LGALS4, LOC100631378, LOC644554, ZNF573, SIPA1L3, ZNF607, WDR87, CYRIA, SNORA40

Low copy number (6):
DCT ZNF468 MZF1 LOC100131691 UGT2B28 CES1P1

Set: KP-N-YS
